# cerebellar function

Organism: Homo sapiens
Source: DisGeNET, all sources
Class: Disease or Syndrome

Score below 0.1, mostly text-mined (14):
- CACNA1A (calcium voltage-gated channel subunit alpha1 A)
- CSTB (cystatin B)
- DMD (dystrophin)
- GRM1 (glutamate metabotropic receptor 1)
- KCNK3 (potassium two pore domain channel subfamily K member 3)
- NOVA2 (NOVA alternative splicing regulator 2)
- PTGS2 (prostaglandin-endoperoxide synthase 2)
- ATXN7 (ataxin 7)
- SOX2 (SRY-box transcription factor 2)
- UBE3A (ubiquitin protein ligase E3A)
- MGLL (monoglyceride lipase)
- CAMTA1 (calmodulin binding transcription activator 1)
- ANO2 (anoctamin 2)
- TRPV3 (transient receptor potential cation channel subfamily V member 3)

UMLS: C0742034
